# ketolysis

Organism: Homo sapiens
Source: HumanCyc, ConsensusPathDB

Genes (5):
BDH1 BDH2 ACAT2 ACAT1 OXCT1
